positive regulation of locomotion (GO:0040017)
Drosophila melanogaster, FlyEnrichr library GO Biological Process GeneRIF Predicted zscore

Set type: genes predicted for the term from their co-expression with genes already linked to it

Genes (106):
- 18w (18 wheeler)
- ab (abrupt)
- Abd-B (Abdominal B)
- AGO1 (Argonaute-1)
- Antp (Antennapedia)
- aop (anterior open)
- ara (araucan)
- bou (boudin)
- bowl (brother of odd with entrails limited)
- Btk (Bruton tyrosine kinase)
- btl (breathless)
- bves (bves)
- CBP (sarcoplasmic calcium-binding protein)
- Cirl (Calcium-independent receptor for alpha-latrotoxin)
- comm (commissureless)
- CrebA (Cyclic-AMP response element binding protein A)
- Dad (Daughters against dpp)
- dally (division abnormally delayed)
- dap (dacapo)
- DCP2 (Decapping protein 2)
- Delta (delta)
- Dlish (Dachs ligand with SH3s)
- drl (derailed)
- E(spl)m7-HLH (Enhancer of split m7, helix-loop-helix)
- E(spl)mgamma-HLH (Enhancer of split mgamma, helix-loop-helix)
- ec (echinus)
- EcR (Ecdysone receptor)
- ed (echinoid)
- elav (embryonic lethal abnormal vision)
- elB (elbow B)
- emc (extra macrochaetae)
- en (engrailed)
- Fak (Focal adhesion kinase)
- Fas3 (Fasciclin 3)
- fj (four-jointed)
- fkh (fork head)
- fra (frazzled)
- fs(1)h (female sterile (1) homeotic)
- ft (fat)
- fz (frizzled)
- fz2 (frizzled 2)
- gcm (glial cells missing)
- Gr43a (Gustatory receptor 43a)
- grh (grainy head)
- grn (grain)
- gsb (gooseberry)
- hbs (hibris)
- hid (head involution defective)
- how (held out wings)
- hth (homothorax)
- Inx2 (Innexin 2)
- Inx3 (Innexin 3)
- jing (jing)
- jub (Ajuba LIM protein)
- kn (knot)
- knk (knickkopf)
- lin-28 (lin-28)
- lmd (lame duck)
- Lrt (Leucine-rich tendon-specific protein)
- Max (Max)
- Met (Methoprene-tolerant)
- mid (midline)
- mirr (mirror)
- Mkp3 (Mitogen-activated protein kinase phosphatase 3)
- N (Notch)
- nkd (naked cuticle)
- nmo (nemo)
- noc (no ocelli)
- Notum (notum)
- Nrg (Neuroglian)
- Nrx-IV (Neurexin IV)
- ogre (optic ganglion reduced)
- org-1 (optomotor-blind-related-gene-1)
- Pabp2 (Pabp2)
- pk (prickle)
- pon (partner of numb)
- ppk19 (pickpocket 19)
- Psi (P-element somatic inhibitor)
- ptc (patched)
- Rac2 (Rac2)
- Rbfox1 (RNA-binding Fox protein 1)
- rib (ribbon)
- robo2 (roundabout 2)
- rols (rolling pebbles)
- rst (roughest)
- S (Star)
- S6kII (Ribosomal protein S6 kinase II)
- salm (spalt major)
- sano (serrano)
- sd (scalloped)
- sinu (sinuous)
- T48 (Transcript 48)
- tara (taranis)
- TBPH (TAR DNA-binding protein-43 homolog)
- Ten-a (Tenascin accessory)
- Toll-6 (Toll-6)
- Tollo (tollo)
- Trl (Trithorax-like)
- trn (tartan)
- tsh (teashirt)
- ttk (tramtrack)
- vn (vein)
- vvl (ventral veins lacking)
- wg (wingless)
- Wnt4 (Wnt oncogene analog 4)
- Wnt5 (Wnt oncogene analog 5)
